Organism: Homo sapiens
Source: Harmonizome dataset GO Biological Process Annotations
Set type: biological process
Association: gene-biological process associations from curated gene annotations
Measurement: association by literature curation

Genes (7):
- IGF1 (insulin like growth factor 1)
- HOXD13 (homeobox D13)
- FRS2 (fibroblast growth factor receptor substrate 2)
- ESR1 (estrogen receptor 1)
- HOXB13 (homeobox B13)
- SFRP1 (secreted frizzled related protein 1)
- FGFR2 (fibroblast growth factor receptor 2)

Set: prostate epithelial cord arborization involved in prostate glandular acinus morphogenesis
The branching morphogenesis process in which the prostate epithelial cords branch freely to create the structure of the prostate acini. (Gene Ontology, GO_0060527)
Link: http://amigo.geneontology.org/amigo/term/GO:0060527
